Organism: Homo sapiens
Source: CellMarker 2.0
Tissue: Small intestine
Condition: normal

Marker genes (22):
- LRRC17 (leucine rich repeat containing 17): single-cell sequencing (PMID 29802404)
- PLAC9 (placenta associated 9): single-cell sequencing (PMID 29802404)
- CDH9 (cadherin 9): single-cell sequencing (PMID 29802404)
- GPC3 (glypican 3): single-cell sequencing (PMID 29802404)
- PCOLCE (procollagen C-endopeptidase enhancer): single-cell sequencing (PMID 29802404)
- RAB23 (RAB23, member RAS oncogene family): single-cell sequencing (PMID 29802404)
- SFRP2 (secreted frizzled related protein 2): single-cell sequencing (PMID 29802404)
- RCN3 (reticulocalbin 3): single-cell sequencing (PMID 29802404)
- MEOX2 (mesenchyme homeobox 2): single-cell sequencing (PMID 29802404)
- IL11RA (interleukin 11 receptor subunit alpha): single-cell sequencing (PMID 29802404)
- CD248 (CD248 molecule): single-cell sequencing (PMID 29802404)
- LHFPL6 (LHFPL tetraspan subfamily member 6): reported as LHFP; single-cell sequencing (PMID 29802404)
- ITM2A (integral membrane protein 2A): single-cell sequencing (PMID 29802404)
- PRAF2 (PRA1 domain family member 2): single-cell sequencing (PMID 29802404)
- CUEDC2 (CUE domain containing 2): single-cell sequencing (PMID 29802404)
- RAMP2 (receptor activity modifying protein 2): single-cell sequencing (PMID 29802404)
- GPX7 (glutathione peroxidase 7): single-cell sequencing (PMID 29802404)
- MFAP4 (microfibril associated protein 4): single-cell sequencing (PMID 29802404)
- MGP (matrix Gla protein): single-cell sequencing (PMID 29802404)
- IGFBP5 (insulin like growth factor binding protein 5): single-cell sequencing (PMID 29802404)
- PI15 (peptidase inhibitor 15): single-cell sequencing (PMID 29802404)
- FLRT2 (fibronectin leucine rich transmembrane protein 2): single-cell sequencing (PMID 29802404)

Cell type: PROCR+ progenitor cell, Small intestine
Papers: Tracing the temporal-spatial transcriptome landscapes of the human fetal digestive tract using single-cell RNA-sequencing. Nature cell biology 2018 (PMID 29802404)
